# positive regulation of centriole elongation (GO:1903724)

Organism: Mus musculus
Source: miEAA, GO Annotations indirect mature

microRNAs (11):
mmu-let-7b-5p, mmu-miR-340-5p, mmu-miR-125b-5p, mmu-miR-329-3p, mmu-miR-362-3p, mmu-miR-301b-3p, mmu-miR-466i-3p, mmu-miR-19b-3p, mmu-miR-24-3p, mmu-miR-758-3p, mmu-miR-223-3p
